GO term: multicellular organismal-level iron ion homeostasis
Species: Arabidopsis thaliana
Database: Gene Ontology annotations
Description: A chemical homeostatic process involved in the maintenance of a steady state level of iron within extracellular body fluids, such as blood, xylem or phloem, of a multicellular organism. This is distinct from maintenance of cellular homeostasis, which occurs within a cell.
Identifier: GO:0060586
Synonyms: multicellular organismal iron ion homeostasis
Parent terms: is a monoatomic cation homeostasis; is a inorganic ion homeostasis; is a multicellular organismal-level chemical homeostasis
Aspect: biological process
Evidence codes: IDA direct assay; IEA electronic annotation; IGI genetic interaction; IMP mutant phenotype

Genes annotated directly (30):
- OPT3 (oligopeptide transporter): acts upstream of or within, IDA PMID:24867923
- AT5G19700 (MATE efflux family protein): acts upstream of or within, IMP PMID:27233612
- SHR (GRAS family transcription factor): acts upstream of or within, IMP PMID:19726572
- ZF14 (MATE efflux family protein): acts upstream of or within, IMP PMID:22150160
- AT2G30160 (Mitochondrial substrate carrier family protein): acts upstream of or within, IGI with AT1G07030 PMID:31850005
- COX19-2 (cytochrome c oxidase 19-2): acts upstream of or within, IMP PMID:30778722
- BHLH100 (basic helix-loop-helix protein 100): acts upstream of or within, IGI with BHLH101 PMID:22984573 | involved in, IEA
- FER1 (ferretin 1): acts upstream of or within, IGI with FER4, FER3 PMID:18826427
- NEET (2 iron, 2 sulfur cluster binding protein): acts upstream of or within, IMP PMID:22562611
- COX19-1 (cytochrome c oxidase 19-1): acts upstream of or within, IMP PMID:30778722
- ABCI11 (non-intrinsic ABC protein 14): acts upstream of or within, IMP PMID:31736987
- NRAMP4 (natural resistance associated macrophage protein 4): acts upstream of or within, IMP PMID:19726572
- AT5G06410 (DNAJ heat shock N-terminal domain-containing protein): acts upstream of or within, IMP PMID:27655366
- bHLH39 (basic helix-loop-helix (bHLH) DNA-binding superfamily protein): acts upstream of or within, IGI with BHLH100 PMID:22983953 | involved in, IEA
- FRD3 (MATE efflux family protein): acts upstream of or within, IMP PMID:27121119
- PYE (basic helix-loop-helix (bHLH) DNA-binding superfamily protein): acts upstream of or within, IMP PMID:20675571
- AT3G13440 (S-adenosyl-L-methionine-dependent methyltransferases superfamily protein): acts upstream of or within, IMP PMID:31968122
- VIT1 (vacuolar iron transporter 1): acts upstream of or within, IMP PMID:19726572
- bHLH115 (basic helix-loop-helix (bHLH) DNA-binding superfamily protein): acts upstream of or within, IMP PMID:28369511
- bHLH38 (basic helix-loop-helix (bHLH) DNA-binding superfamily protein): acts upstream of or within, IGI with BHLH100 PMID:22983953 | involved in, IEA
- AT1G07030 (Mitochondrial substrate carrier family protein): acts upstream of or within, IGI with AT2G30160 PMID:31850005
- AT1G20110 (RING/FYVE/PHD zinc finger superfamily protein): acts upstream of or within, IMP PMID:24843126
- BHLH101 (basic helix-loop-helix (bHLH) DNA-binding superfamily protein): acts upstream of or within, IGI with BHLH100 PMID:22984573 | involved in, IEA
- BTS (zinc finger protein-like protein): involved in, IMP PMID:20675571; IMP PMID:25452667; IMP PMID:25794933
- SRF3 (STRUBBELIG-receptor family 3): acts upstream of or within, IMP PMID:35915109
- ABCI10 (ABC transporter family protein): acts upstream of or within, IMP PMID:31736987
- FER4 (ferritin 4): acts upstream of or within, IGI with FER3, FER1 PMID:18826427
- FRO2 (ferric reduction oxidase 2): acts upstream of or within, IMP PMID:18697928
- NRAMP3 (natural resistance-associated macrophage protein 3): acts upstream of or within, IMP PMID:19726572
- FER3 (ferritin 3): acts upstream of or within, IGI with FER4, FER1 PMID:18826427
